GO term: ferritin complex
Species: Gallus gallus
Database: Gene Ontology annotations
Description: A protein complex that binds iron and acts as a major iron storage system. There are three major subclasses of ferritins: the classical ferritins (Ftn), the heme-containing bacterioferritins (Bfr) and the DNA-binding proteins from starved cells (Dps). Ftn and Bfr are made of 24 subunits, whereas Dps are smaller with 12 subunits. Ftn is found in most kindoms, while Bfr and Dps are restricted to prokaryotes.
Identifier: GO:0070288
Parent terms: is a protein-containing complex
Aspect: cellular component
Evidence codes: IEA electronic annotation

Genes annotated directly (1):
- FTH1 (ferritin heavy chain 1): part of, IEA
